# Graves ophthalmopathy

Organism: Mus musculus
Source: Alliance of Genome Resources disease annotations
Evidence codes: IEA electronic annotation

An autoimmune disease of eyes, ear, nose and throat that is characterized by upper eyelid retraction, lid lag, swelling, redness, conjunctivitis, and bulging eyes.

Associated genes (21):
- Ca1 (carbonic anhydrase 1): implicated via orthology, IEA based on CA1 (Hsa)
- Cat (catalase): marker via orthology, IEA based on CAT (Hsa)
- Ccl12 (C-C motif chemokine ligand 12): marker via orthology, IEA based on CCL2 (Hsa)
- Ccl2 (C-C motif chemokine ligand 2): marker via orthology, IEA based on CCL2 (Hsa)
- Ctla4 (cytotoxic T-lymphocyte-associated protein 4): implicated via orthology, IEA based on CTLA4 (Hsa) | marker via orthology, IEA based on CTLA4 (Hsa)
- Icam1 (intercellular adhesion molecule 1): implicated via orthology, IEA based on ICAM1 (Hsa)
- Ifng (interferon gamma): marker via orthology, IEA based on IFNG (Hsa)
- Igf1 (insulin-like growth factor 1): marker via orthology, IEA based on IGF1 (Hsa)
- Il10 (interleukin 10): marker via orthology, IEA based on IL10 (Hsa)
- Il18 (interleukin 18): marker via orthology, IEA based on IL18 (Hsa)
- Il1a (interleukin 1 alpha): marker via orthology, IEA based on IL1A (Hsa)
- Il1rn (interleukin 1 receptor antagonist): implicated via orthology, IEA based on IL1RN (Hsa) | marker via orthology, IEA based on IL1RN (Hsa)
- Il2 (interleukin 2): implicated via orthology, IEA based on IL2 (Hsa)
- Il23r (interleukin 23 receptor): implicated via orthology, IEA based on IL23R (Hsa)
- Il3 (interleukin 3): implicated via orthology, IEA based on IL3 (Hsa)
- Kif1a (kinesin family member 1A): marker via orthology, IEA based on KIF1A (Hsa)
- Pparg (peroxisome proliferator activated receptor gamma): marker via orthology, IEA based on PPARG (Hsa)
- Ptpn22 (protein tyrosine phosphatase, non-receptor type 22 (lymphoid)): implicated via orthology, IEA based on PTPN22 (Hsa)
- Serpine1 (serine (or cysteine) peptidase inhibitor, clade E, member 1): marker via orthology, IEA based on SERPINE1 (Hsa)
- Tnf (tumor necrosis factor): implicated via orthology, IEA based on TNF (Hsa)
- Tshr (thyroid stimulating hormone receptor): implicated via orthology, IEA based on TSHR (Hsa)

Identifier: DOID:0081120
Synonyms: Congestive Ophthalmopathy; Dysthyroid Ophthalmopathy; Edematous Ophthalmopathy; Infiltrative Ophthalmopathy; Myopathic Ophthalmopathy; Thyroid Associated Ophthalmopathy
Parent terms: is a autoimmune disease of eyes, ear, nose and throat; is a Graves' disease; is a Hereditary Eye Diseases
